# SETDB1 19884257 CHIPSEQ MESC MOUSE

Organism: Mus musculus (genes given as human orthologs)
Source: ChEA3, literature ChIP-seq library
Content: genes bound by the factor in one published ChIP-seq study

Putative targets (1791):
USP38, TPSAB1, DMRTA2, DDX11, MBD1, NAPRT, NTNG2, USP13, WSB2, ANXA10, LSM11, BMI1, ANKLE1, GLDC, MALT1, MSH2, KLHL31, GMPPA, WDR36, PAQR9, LRRC8D, EBNA1BP2, NMNAT2, NABP2, ARRDC2,
FBXO32, ARID3A, ZIC1, SPO11, JPH2, IRX2, ADRA1A, CETN1, DISP3, ATP5MC2, ABO, SLC29A1, MAP1LC3B, CWC22, SNCG, TTC17, MOGAT1, H1-10, SPATA3, SNX3, ELMOD1, SUPT3H, FNDC3B, SHC3, GTF3C5,
NAP1L5, SDC3, STAT5A, KIF5B, CHAC2, NCF1, BRDT, KLF1, UCN3, PSEN2, RACK1, FRMD5, GALNT10, BICD1, MRPL39, POU2F2, RHBDD2, NNAT, CRLF2, CEP295NL, RAB2A, ABHD2, ATP1B3, TERF1, ALOX5AP,
PAH, ADGRF2P, LINGO1, SMARCA2, THNSL1, PSRC1, ZFAND4, SLC2A7, H1-2, BCOR, RHBDD3, HIF1AN, TEX12, WASF2, HS6ST1, GHITM, DAZL, DSG3, OBI1, NEDD1, PHC2, SREK1, SIX3, IRX3, FDXACB1,
NETO2, HOXA2, LEP, CDH1, IRX6, CETN3, LHX5, HMX1, DPEP1, FUNDC1, CLU, POLRMT, CYGB, TMEM135, PARP11, STC1, UBE3D, ACADS, FIGLA, TRPC1, HMGA1, ZMAT2, TRIM52, TNPO1, ANO1,
PRDM12, IFNGR2, PLXNC1, ZYG11B, PITX2, KCNAB2, PDE7A, SNRPN, DACT1, CELSR2, LHFPL2, TBX20, SIRT1, SNX20, CDV3, NES, LETM2, KIRREL1, FLACC1, DPEP3, CDS2, COG2, ATP13A4, PDLIM2, CNP,
POLR1F, G3BP1, ARMC1, CPXM1, TCP11L1, TAMALIN, STAC2, CHD9, PRR3, ADAMTS7, KCNQ4, ZSWIM4, CCL1, GFAP, PDE8A, ZEB1, ZRANB2, MRPS2, RTP3, TRIM61, LAMA5, PTGIS, LRRC8A, H19, GALNT5,
CRIPT, GET1, TRIM56, PHLDB3, RMI1, BACH1, CCDC102A, MYBPC3, TMOD3, TBX15, CDH22, CENPE, NID2, GNAQ, RIGI, FRMD4A, HMGCS2, BCL6, KCTD1, AP1G1, PLCXD3, ABCB8, NUDT1, SH3RF1, HOXB3,
SNX32, SYNGR1, MYCL, TESMIN, PROS1, NFATC4, TBCB, AGRN, UPP1, GARIN2, DTNBP1, SCN10A, IL22RA1, C8A, KIF16B, PINK1, MEG3, SYCP1, ANKRD6, CTBP2, RRN3, FIP1L1, LYRM2, HEPACAM2, SCAMP5,
RAP1GAP, ARL15, BIRC3, CES5A, NEFM, LYL1, RUFY2, GRK6, PDRG1, CXCL17, GALR3, CREBL2, PNPLA5, YY1, PEG10, CHD5, CYTH3, CRY1, GPRC5B, TSPAN5, NUDT9, TANC2, NHSL1, GLIPR2, LARGE1,
TMPRSS13, POLR3GL, KCNK12, SPOCK2, B4GALNT1, MEX3D, MRPL40, HLX, EVX1, SLC46A3, TAAR9, KLHL28, CEP70, TCF15, IRF2BP1, PRDX5, ARNT2, DHRS7, ZBTB7C, APBB2, EIF5A2, PPP1R8, FILIP1, TAFA5, MRPS10,
TUT7, LRFN2, KAT6A, KCNK6, NDUFB3, CLEC2D, SCG3, CLASP2, NTN5, RYK, TMPRSS12, ABAT, ZUP1, REV3L, LRAT, HDAC2, CBR4, COQ2, SH3BP5, RPS8, EVX2, KANK4, MARS2, TOR1B, HIVEP2,
BCL3, NFKB1, SNRPD2, LMOD2, COPS7A, SP8, ELOB, RAB2B, FBXO7, PTK2, TNNT2, GYS2, EIF4G3, LMO2, RNF125, AKNA, SOX1, BAHCC1, PMM1, AZI2, NFAM1, CBLN3, LBR, SPIN2A, SLC39A10,
ITM2C, KIF26A, C1QTNF9, GLT1D1, LEMD1, LMO1, BIN1, PEG3, RAB6B, TRH, SLC7A3, KIF2C, LDHAL6B, BCAS2, TSSK6, MTR, TBX1, SQLE, RFC5, MICAL2, TBX18, EBF1, COL5A3, CPN2, PGM1,
PTH2, CRTC1, CDX2, KCNH1, BPTF, UGT1A5, ALDH3A2, B3GNT9, CDH4, FAH, BFSP2, IL36B, SPSB4, AGPAT4, SCYL1, AANAT, KAT6B, F5, RAX, TC2N, TNFAIP3, NXPH3, NCAPG2, TAF8, SCN3B,
OS9, H1-7, CLEC12A, SEMA5B, GSTA4, GDF1, CTCFL, ESAM, JSRP1, DCLRE1A, MVK, TRA2B, GIPR, BAMBI, FEV, SPATS2, CCDC28A, KAZALD1, STMN1, RASD2, PXK, EGLN3, CCDC110, WWP1, CCL26,
TRIM24, FOXA2, MOCS1, ABCB11, ASIC2, RASAL1, GCM1, TNS3, COX6C, NUF2, RPS20, ADNP, CFAP36, TRA2A, VPS4A, KLK1, CENPM, CDK6, TTF1, ING4, FBP2, CERK, CBX4, ADPRS, SNHG11,
NR1D2, DTNB, SLC35F1, LHX8, RB1CC1, DEF8, ALDH4A1, MRAP2, PFN1, SAP130, PLEKHG6, DCLK3, EIF1, ACTR10, FMNL1, FBXL4, SH3GLB1, SAFB2, CD320, KLHL8, SYT9, GNPNAT1, PKN3, TMEM64, GCK,
LTBP2, KEAP1, HOXD4, FBXO33, FANCG, SCOC, RNF17, SERHL, RAB1A, GRXCR2, ARHGEF11, CTSG, KLHL12, CSRNP3, SYT15, ATP6V1D, TAF5L, ZBTB24, TBCEL, TULP1, ZDHHC11, POU4F2, PIP5K1C, ACIN1, AFAP1L2,
PPP1R3D, L2HGDH, AGPAT5, PDYN, TAF7L, TMEM161B, TPD52, COL18A1, TIMP4, MICU1, CYP26C1, NPC1L1, CCDC124, ZRSR2P1, SNX31, MEP1B, PTH2R, NOS1AP, EBF2, GGCX, GNAZ, NUMBL, GUCY2GP, ARHGAP18, MYOD1,
EBF4, FOXO3, FOXG1, PCDH7, PPCDC, ATF7IP, CYB5R3, BOC, ADGRL1, HTT, SIX2, PLA2G5, CHST5, OTX1, NFKBIZ, CMTM6, GSTP1, SLC33A1, STOML1, APBB1IP, CRYBB3, AP4S1, SLAMF6, FGFBP3, CMTM3,
TDRKH, ABTB2, GSTO2, ITGA11, SLC16A8, MSX2, DMRT3, NRBF2, APOA1, MTDH, BTBD17, NLRP3, HOXC9, AGA, OSTM1, ANKRD10, SLC19A1, PANK4, MSI2, RHOV, FAR1, BDKRB1, MFAP2, CASP8, ACR,
BCL9, TGIF1, KCNMB4, TPM2, PPP1R1B, SPACA1, PLCB2, ADRB3, DGKI, CARMIL3, FKBP6, RBPJL, IQSEC1, TRIM71, EPM2AIP1, YTHDC1, LONRF2, CCR10, CD8A, PNO1, ONECUT3, VANGL1, POR, MRS2, SOX9,
DYNLRB2, RASGRF2, SLC15A1, MBOAT1, TEX2, KIFAP3, TAGAP, TMPO, SLCO2B1, CGN, SCRN2, TBR1, ALK, BDH1, NR4A2, TLE4, VPS18, SDCCAG8, ATP6V1G3, DRD5, SLPI, ZBTB14, ADCY4, SLC66A3, GBP6,
LRRC8B, TRIM60, DNM1L, PACSIN1, AARS2, SNX16, MKI67, TLNRD1, RETREG1, MAEL, RTTN, COL1A1, OSR1, IL5, FGG, SLC22A2, ARL6IP1, SNF8, OTX2, BIRC6, SLC22A13, NT5DC1, FKBP4, NKX2-2, AMFR,
GDF15, MRPS28, MKRN1, BEST2, ACTG1, MANBAL, MAP4K4, SLC35B4, IGF1R, KY, MTF1, STAG1, RTCA, TNFRSF18, XRN2, TUG1, FAM178B, PILRA, HABP4, MAP3K8, LRRC34, VSIG8, MYO5B, RMDN1, SLC6A12,
GUCY1B2, WDR26, GPR75, KCTD15, POLR3K, CGGBP1, SLC46A2, CYP20A1, PRDM6, CTRB1, ACYP2, ADGRL2, TSN, MFN2, RPE, IPO5, STK35, PRELID2, PDCD1, STYXL2, FBXO2, GUCY1A2, MON2, USP49, ABCA6,
CIRBP, HOXA5, MORC3, SOX30, TOMM40, SLC35E3, PAX6, ZMYM6, SGPL1, MYO1F, PLD6, SLC1A5, GBP4, IRS1, GOLGA7, MYL9, SNAPC3, ZC3H14, OXA1L, GPR20, MECOM, NSUN7, UBA2, TERC, COG3,
RBM19, DSG2, FBXL22, NAB2, SATB2, HOOK2, GRIP1, EIF4B, GLI2, TCP11, TMEM17, CSTA, RPF2, NBR1, TUB, EYA1, RDM1, SFTPD, KLHL7, VPS13B, LEF1, KCTD13, TMEM38B, FUCA1, TRPT1,
PLEKHO2, IDE, CHST3, TOP1MT, TNFRSF17, PCDHB14, KLHL24, HSPA8, GNAT1, NEMP1, IRX1, MTMR2, RFNG, ENAH, MAPK1, TJP2, SLCO1C1, GBX1, CEBPE, RCBTB1, SCARF2, KCNK18, IDI1, NUP153, KCNK9,
LARP1B, AKAP10, ARHGEF3, SLC6A19, VPS36, RASSF3, C1S, NPAS1, SLC25A31, CPE, RC3H1, PROCR, SMPDL3A, HOXB13, BLCAP, COL19A1, PGK1, RDH13, ST3GAL4, WEE1, CLPB, POMT2, SHISA2, CALM1, MMRN2,
SLC38A10, PYGL, GPR84, RPP14, PRX, HOXA11, PSD2, EPS8, USP14, SRD5A2, SNX29, C4B, ZSCAN5B, DHRS13, XRCC5, GAL3ST3, OLFML2B, TRPV4, BPNT2, LMTK1, NSFL1C, PLA2G4C, KIF23, MYOG, EZR,
ASB6, CLVS2, RPS19BP1, DNAJC11, GINS4, MMP19, RNGTT, ABCA9, KLHL25, SLC25A38, RWDD1, F2RL1, THOP1, ORAI1, ERC2, ADAM17, KCNJ1, WFDC1, HOXB7, GCOM1, SCLY, NECAB2, ECHDC2, COL26A1, ALKBH1,
GALNT1, CHRNA4, HMGA2, SLC25A19, GRB10, STK38, RPAP3, LRRC28, SPOP, GSTT2, DEPDC1, GUCA2A, COMTD1, ZRANB1, CYTH2, CEACAM1, PLEKHG4, MRGPRE, FXYD6, CALCOCO1, ARHGAP27, RBM6, LMX1B, RAC3, WNT8B,
ANKRD9, TUBE1, CCDC57, CAMK1G, SEC22C, GDF7, CRHR1, MTMR7, MALAT1, STN1, GSDME, TRIM3, EID2, CD244, GLRX3, APLP1, CPAP, ACSBG1, PPID, SYN3, BRD3, SYNM, TENT4A, SCUBE1, FNBP1L,
ABCA3, LCORL, ADAMTSL5, MTARC1, CENPF, EGLN1, SLC16A14, DEGS1, EPS8L3, SYTL3, MT1A, DLX5, LUC7L, PROX1, ALG8, USPL1, AGGF1, AIP, KCNA5, SLC7A8, ZIC2, VPS8, SENP7, SEMA6A, CDK8,
NCF4, LPP, PSME4, RBFOX2, ATP5PO, NUAK2, INPP5A, PLA2R1, CCDC8, PRPF38B, PREX2, RNF220, IL1B, GFM1, API5, CCN2, UBIAD1, RND1, MITF, SNN, PRDM4, SLC44A5, ODC1, NIBAN2, KLHDC9,
ORC2, NHLRC1, SRGAP1, SCD5, BARHL2, ATP8B2, PRKAR2B, EIF2B4, LSR, TRPM2, STK31, MRPL34, PODXL2, LHX2, CCDC66, GPRIN3, PFN4, CIBAR2, PITX1, SNHG7, GPA33, IMMP2L, TLR2, CAPNS1, ARHGEF19,
DOCK9, OSR2, CLN6, SSR2, AK3, UMOD, MMP2, KDM3B, NR5A2, CLEC3B, NKX2-1, MBP, PLIN3, RGS20, ASB16, PARD6B, RFLNA, LSM6, KCNK2, KLHL9, TCAM1P, ASXL2, RTL1, PTPRS, MOV10L1,
DUSP1, OIT3, RBPJ, TIFAB, TAC4, HSPE1, CUX2, EXOSC8, VSX2, RPS6KB2, ULK1, ENPP7, MAP3K4, CDKN2C, RUNX1T1, WNT2B, MAML3, ACOT6, PTGDR2, CCND3, ALKBH8, ZHX3, ACVR1C, MSTO1, ESD,
PSME1, RRS1, SHANK2, ENDOG, NEMF, ZNF318, LRRC27, FGF5, HAND2, NDUFB4, SERP1, GSE1, P4HA1, SLC9A8, RAB31, RAPGEF3, ZFP36L1, WRAP53, LHX4, SST, TSPAN2, SLC25A44, MEF2A, DENND6B, MAP3K1,
GDPD4, LIMA1, SLC44A4, SYT11, SLC3A2, INSL3, PHYKPL, DUT, CBLN4, ALDH9A1, SYCE1, FOXF2, EBF3, AKR1D1, STEAP4, RPL38, CEP164, PROKR2, ACOT4, CCR1, PAX9, ITGA6, LNPEP, SLC25A40, SLC37A1,
ATP23, DNMT3B, BARX1, PKDCC, EPHA2, HOXD3, OTP, ARHGAP22, KMT5B, DLGAP2, FAAH, SUSD2, RCAN1, HORMAD1, MTHFD2L, CFAP100, ARHGEF10L, QRFP, SP3, SPRY2, IFITM3, IER5L, C5AR1, NCAPH, TBC1D7,
TAF1C, DMRTC2, GBP3, STC2, DCP2, SPOCK1, SNX18, TNFRSF21, COXFA4L2, OSGEP, IL20RB, GNAI1, FAM13C, MLH3, FAM184A, NPR3, TTC9B, ACOD1, IRX5, SLC10A6, PRRC2B, NENF, ZSCAN20, ATCAY, RDH16,
ZFYVE27, LRP2, HOXB2, TMC1, CSRP2, TNRC18, RUSC2, ADRM1, RAPGEF4, NAA30, SLC30A8, MEST, IQCF3, ETAA1, DTWD1, GUCY2F, RUNX3, USF2, MRAS, MEIS2, MFSD6L, ALS2, VWA1, NELFA, NCAPG,
TMEM44, ANKRD28, SELENOK, SKAP2, PRDM14, CLGN, RILP, STARD5, FGF16, TMEM130, IRGC, MYO3B, BBS4, FBXO17, NEUROG1, DENND2B, AMER3, ABCD2, ITSN2, ARPP19, HELZ, ID2, ASCL2, ANKRD13B, TLE6,
CDKL4, FSCN2, TERF2IP, PLAGL1, SLC45A4, S1PR3, SLC47A1, SEC63, NRN1, PCBP3, ALDH16A1, NSMCE1, PKNOX1, RALY, RPP21, CDH23, DNAJC5, ACBD6, NOD1, BRF2, LHFPL7, LY6K, POLR1B, ACSBG2, CDH11,
TBX3, MCC, DDX47, IHO1, GPR135, TOM1L1, TH, IGF2R, ARL4C, FAM167A, NPHP4, TRPC4AP, CENPA, GAS2L3, CORO1C, KDM4C, OXTR, STRA8, CCNY, TACR2, LBH, ANKRD37, TCEA2, CASQ2, TMEM108,
ACTR2, SVIL, WNT6, KCNK15, ETFB, HERPUD1, RFX7, PAX3, RPL26, TESK1, GPR176, POU3F2, IFI30, SLC25A25, DLX6, APBA1, JPH3, NR2F6, ZBTB41, CYB5A, DCLK2, CDH15, HEXA, PRSS50, TNRC6B,
HRK, NR2F2, LTBP4, SCGB3A1, FEN1, ATG16L2, LEFTY1, MED24, RALBP1, EXD1, SMUG1, FCGR3A, DHCR24, ANAPC2, KCNAB3, TMEM50B, SPEF2, OSBPL1A, PCYOX1L, FBXO46, PTGES2, KCNQ1OT1, CDSN, PDE2A, TIAL1,
AMZ1, LGALS7, NCS1, PELI3, RNF168, ITGA3, SLC26A8, ARAP1, PIM1, HLF, JPH4, CCT6B, POGK, COMMD4, FBXO30, NUP42, HOXB4, SLC44A3, THOC7, NCOA3, SULT1C2, PPIP5K1, TRAF4, TTYH3, PGF,
NAT8B, MS4A13, TTC7A, ASF1B, PTS, DSPP, SMTN, HTR1B, GTF2IRD1, CMKLR1, S100A9, CAPN11, SALL3, ZSWIM2, ZYX, CBX7, AIRE, UVRAG, AASDHPPT, HOXC5, ACBD4, LRRC59, ZC2HC1A, PEG13, EDNRB,
SLC1A4, CTSH, KYAT3, MFN1, CRKL, RPP25, FIGNL1, CAPN10, HOXD11, ZBTB40, SLX4, TENM4, CDKN3, HOXB6, LEMD2, RPL10A, SCAMP2, MCM3, ATXN1, PPP2R1A, PFN2, FABP6, PGBD5, DDX21, HMX2,
RASL11A, NINJ1, MDGA1, COQ7, MCOLN2, SEC24C, DYRK3, NUP50, KRT86, SLC22A16, CTNND1, MASP2, PRKG1, FEZ1, SLC26A11, ATP6V1F, CLRN3, PSMD6, SLC35F4, HUNK, SH3GL1, NOS3, FSHB, SNX6, SCAF4,
TMEM81, ELL2, RNASEH2A, RPL7L1, TPM1, PTTG1IP, GPR27, KBTBD12, BMS1, SUGT1, ITGBL1, TMEM270, MKRN3, DLX1, UBB, DMP1, AIRN, ENC1, TFDP2, MED4, TRPC6, IL7, PALLD, CROT, LRRK2,
CFP, LOXL1, FOXA1, TRIM55, NDUFB7, TDRD12, GAPT, ZNF280D, SPAG17, SKOR1, ADAM7, CDH3, ERCC4, JAM2, FCGBP, LAPTM4B, SLC6A15, YIPF5, PECR, ELK1, ELOVL6, WDR75, CCNH, TNFSF11, CYP4X1,
RAB38, SLC16A11, NPTX2, TIAM1, DHX36, CALD1, CHPF, ZSCAN2, GLB1, FUZ, KLHL20, HAL, ATOH1, ATG5, SLC28A1, MYO18A, HOXD13, SLC46A1, UCHL1, DHRS2, LAIR1, PLA2G2D, ZFHX3, ZDHHC4, DKK3,
ZMIZ1, ATF4, AUH, TCEA3, SNX9, PCDHGA12, NRXN1, PHLDA3, NOTUM, STX4, SH3PXD2B, HRC, SREK1IP1, TLN2, MRPL44, HTR5A, ACADL, CMC1, FERMT2, WNK1, SLC35D3, ATP6V0D1, ARHGAP17, PLEC, TMEM220,
PTGER1, RAVER2, PGLS, NUP133, TRAF3IP2, SCAF11, NDUFB6, RPRM, PNLIP, EPB41L4A, MOS, SYNC, ANO10, ZFYVE16, IL2RA, RFXAP, PALM2AKAP2, NKX2-3, USP28, PPARD, CYP2R1, BRD7, POLD2, ABCB4, ZBTB8B,
SC5D, IRX4, TMEM121, FNTA, PCDHB1, SLC22A12, SOX21, UNCX, NUS1, NXPH4, AMZ2, DMD, FKBP2, NOSIP, LMO4, STAM, GATA6, WT1, ZP2, DESI2, IL9R, APC, PLTP, CLK3, RNF130,
ABTB3, CILK1, HPS3, KLF5, ATF1, FBXL21P, HCN2, IER2, ZNFX1, SIRT5, RPLP0, RTKN2, RBM34, PCED1A, GRHPR, BMP6, GOT2, LTB, ADRA1D, AHCTF1, MTNR1A, ARMC9, CPQ, SPIN1, GTSF1L,
ZDHHC14, CBX8, DAPP1, ACAD8, SHISAL2B, PNPLA1, PCLO, TSNAX, EPHX1, SRRM2, PAX2, CBR3, PLA2G1B, SCNN1G, SLC25A46, STAG3, HEATR6, NOC4L, NECAB1, S100A14, SMC3, LRP2BP, MST1R, DNAJC9, ABCB9,
ASB14, PATZ1, TMCO4, C6, PPP2R5C, PADI3, CLCN2, SNORA74A, C1QL4, DNAI3, KANK1, TMED9, FBLN1, ALOXE3, BZW1, CHST2, STX16, KDELR1, PITPNB, ARNT, PIGT, RBM38, EGR3, SENP6, SCCPDH,
SOX2, CD52, ATP6V1C1, SPATA22, LRRC39, SLC48A1, SPECC1L, FGD2, TPT1P1, LIF, ALOX15, GLP1R, PDX1, GTF3C3, CIT, TMBIM6, GDI2, VCL, PARL, RASGRF1, CCNE2, TIA1, FRMD4B, CD47, PRSS3,
PXYLP1, CHCHD7, BOLL, SERPINF1, KIF17, GNAS, RAPGEF1, EPHX2, CHRNA10, RPS27A, FYTTD1, AIDA, NIPSNAP2, ACAD9, SURF6, SEC16B, MUC6, TRAF3, RTL6, SYCP2, IGF2, PCMTD1, RPL39L, ZMYM2, DISP2,
TNFRSF14, MYH3, TFEB, COX4I2, SAMD8, TRAM1, RING1, NOL10, GFRA2, MAN2B2, PHTF1, LZTS1, VMO1, ITPRID1, ONECUT2, NANOG, TRAK1, ZCCHC3, MEX3A, OPALIN, IRAK2, TACSTD2, COL4A1, GPR158, HOXA9,
MTHFD1L, EOMES, PRLR, ITGB5, PLOD2, PNLIPRP2, HADHA, CACNB3, ZCWPW1, RBM17, MSH6, MIGA1, AFTPH, HOXC8, SLC35G1, PRR14, MAP3K9, FOXL2, BCAN, TUBB3, SARAF, KCNJ9, CD63, MCM3AP, NR3C1,
STMN2, ELFN2, TMX3, RPN1, CHST8, PTF1A, NECTIN3, CAPN9, PDE4DIP, CD24, ATOH7, PPP1R3A, FOXN2, TMEM201, SLC38A1, B4GALT4, KIRREL3, STK17B, COL14A1, SDCBP, SULF2, CDC37, SPDEF, PPM1B, DNAAF19,
TEF, PSAP, TRIM44, WDR70, POLR2J, BAHD1, SLC4A3, PXMP4, DHX8, PPP1R9A, MGA, SEC24B, IRAK3, MIER3, GTF2E1, BRMS1L, MTG1, TLK2, SCHIP1, NFIX, MYEF2, GNA12, JAG2, CDT1, PAX7,
CHST10, TDRD7, LIG1, NR2E1, MICU2, RNF216, TWF2, PLEKHF1, IMPACT, FCHO1, WNT10A, BCL11A, LY6E, CROCC, CST3, NFKBIA, SAP25, TES, RIMBP3, PLXNB1, ANKRD33, COL16A1, CHD4, DDB2, SFMBT2,
EXT2, SLC12A8, C1QTNF7, AHI1, ZBTB39, IQCF6, HBP1, MAN1A2, GPM6A, LAMA1, FAHD1, MAFK, PDC, THSD4, ACRV1, ATP9A, RAB33B, SP5, SMG1, TMEM54, FPGS, HOXB8, TXNL1, CPNE5, RSAD1,
SSBP4, TRMT6, TBL1XR1, NPAS3, MUL1, GNA11, UBA5, BCL10, GNAS-AS1, HOXC11, HBQ1, AP4E1, CEP135, AK2, SNTA1, FSD1L
